Organism: Homo sapiens
Source: GenCC gene-disease validity submissions

Genes (1):
- CYP27A1 (cytochrome P450 family 27 subfamily A member 1): definitive (autosomal recessive, ClinGen) PMID:7860076 PMID:7977352; strong (autosomal recessive, Genomics England PanelApp); strong (autosomal recessive, Labcorp Genetics (formerly Invitae)) PMID:9392430 PMID:10775536; definitive (autosomal recessive, Myriad Women's Health); 3 more

Disease: cerebrotendinous xanthomatosis
Identifier: MONDO:0008948
